Organism: Rattus norvegicus
Source: Reactome, Enrichment Map gene sets
Note: members projected from human orthologs

Genes (10):
Kcnk1, Kcnk10, Kcnk13, Kcnk16, Kcnk18, Kcnk2, Kcnk4, Kcnk6, Kcnk7, Kcnk9

Pathway: Tandem pore domain potassium channels
Identifier: 10185937
